Organism: Homo sapiens
Source: miEAA, TransmiR Transcription factors precursor

microRNAs (34):
- hsa-mir-4796
- hsa-mir-5690
- hsa-mir-223
- hsa-mir-1284
- hsa-mir-3150a
- hsa-mir-1910
- hsa-mir-21
- hsa-mir-6165
- hsa-mir-3660
- hsa-mir-4485
- hsa-mir-12126
- hsa-mir-99a
- hsa-mir-548e
- hsa-mir-3162
- hsa-mir-6748
- hsa-mir-6852
- hsa-mir-4444-1
- hsa-mir-22
- hsa-mir-216a
- hsa-mir-3128
- hsa-mir-3614
- hsa-mir-4640
- hsa-let-7c
- hsa-mir-4728
- hsa-mir-5193
- hsa-mir-6742
- hsa-mir-6853
- hsa-mir-568
- hsa-mir-2277
- hsa-mir-3654
- hsa-mir-5087
- hsa-mir-222
- hsa-mir-3196
- hsa-mir-3143

microRNA set: PRDM1
